Relations of Homo sapiens SEPTIN14 in MSigDB transcription factor motif sets, through Pathway Commons

SEPTIN14 has its expression controlled by CEBPA; NF1.